Organism: Homo sapiens
Source: Gene Ontology annotations
Aspect: biological process
Evidence codes: IEA electronic annotation

Genes annotated directly (1):
- DDIT3 (DNA damage inducible transcript 3): involved in, IEA

GO term: intrinsic apoptotic signaling pathway in response to nitrosative stress
The series of molecular signals in which an intracellular signal is conveyed to trigger the apoptotic death of a cell. The pathway is induced in response to nitrosative stress; a state often resulting from exposure to high levels of nitric oxide (NO) or the highly reactive oxidant peroxynitrite, which is produced following interaction of NO with superoxide anions.
Identifier: GO:1990442
Synonyms: nitrosative stress-induced intrinsic apoptotic signaling pathway
Parent terms: is a cellular response to nitrosative stress; is a intrinsic apoptotic signaling pathway
